Organism: Homo sapiens
Source: Harmonizome
Sets of genes/proteins extracted from pathway figures in research publications using optical character recognition, updated for 2024

CCL2, CSF2, IL1B, PDC, UBA3 (PMC10474176__F6; NEDD8-activating enzyme E1 UBA3 orchestrates the immunosuppressive microenvironment in lung adenocarcinoma via the NF-кB pathway (Pathway Figure Optical Character Recognition, ))
CNTF, FAAH, MTOR, TRPV1 (PMC10779880__F4; Mechanisms of treatment of neurodegenerative diseases (NDs) using capsaicin and N-oleoyldopamin (OLDA) (Pathway Figure Optical Character Recognition, ))
BCL2, TLR4, TRAF6 (PMC3039745__F1; TRAF6 and A20 control K63-linked ubiquitination of Beclin 1 to trigger autophagy (Pathway Figure Optical Character Recognition, ))
RELB, TNF, TRAF3 (PMC3193402__F2; Crosstalk between RANKL- and TNF-induced NFKB signaling in OCs (Pathway Figure Optical Character Recognition, ))
BTK, TEC (PMC1993906__F13; The G12/13 signaling pathway (Pathway Figure Optical Character Recognition, ))
APC, CTNNB1, WNT10B (PMC154144__F2; Canonic Wnt signaling pathway molecules can induce a similar phenotype (Pathway Figure Optical Character Recognition, ))
APP, CGAS, IRF3, IRF7, TNF (PMC10820593__F5; Common adjuvants and proposed mechanisms (Pathway Figure Optical Character Recognition, ))
LAP3, PEPB, PEPD (PMC10706788__F13; Pathway of glutathione metabolism by EHP in the late stages of infection (Pathway Figure Optical Character Recognition, ))
IRF7, MYD88, TLR7, TLR9, TRAF2, TRAF6 (PMC2577435__F9; Signaling from LMP1 and TLR to IRF7 activation (Pathway Figure Optical Character Recognition, ))
BCR, CD40, FAS (PMC2956119__F2; The many roles of FAS receptor signaling in the immune system. (Pathway Figure Optical Character Recognition, ))
ALK, FYN, PTN, TLR4 (PMC10215719__F7; Proposed mechanisms of the effect of Ptn overexpression (A) and the pharmacological inhibition of RPTPB/ΞΆ with MY10 (B) on some of the principal signaling pathways implicated in ethanol and/or LPS acute response in adolescent mice (Pathway Figure Optical Character Recognition, ))
CYP2B6, CYP2D6, CYP3A4, CYP3A5 (PMC3010754__F2; Effect of Host Genetic Variation on the Pharmacokinetics and Clinical Response of Non-nucleoside Reverse Transcriptase Inhibitors (Pathway Figure Optical Character Recognition, ))
CS, DCN, GC (PMC2637474__F7; Hypothetical pathway involved in general cerebellum-mediated motor learning (Pathway Figure Optical Character Recognition, ))
CHMP1B, ITCH, VPS4A (PMC10747773__F4; HCV-induced ROS/JNK/Itch signaling pathway promotes VSP4A polyubiquitylation, leading to enhancement of VPS4A ATPase activity, thereby upregulating the release of HCV particles (Pathway Figure Optical Character Recognition, ))
COL1A2, SMAD2, SMAD3, SMAD4, SMAD7 (PMC10740823__F9; Graphical abstract of the mechanism (Pathway Figure Optical Character Recognition, ))
ATF2, CCNH, FUBP1, XRN2 (PMC2695826__F1; Ingenuity pathway analysis identified a network of genes down regulated in response to 60 minutes of ischemia in aged mouse liver (Pathway Figure Optical Character Recognition, ))
BMPR2, EGF, KDR (PMC2700428__F2; Some cellular processes implicated in the pathogenesis of PAH (Pathway Figure Optical Character Recognition, ))
IL17RC, IL1R1, IL1RAP, IRAK4, MYD88, TRAF6 (PMC2919655__F3; Diversity in Post-Transcriptional Control of Neutrophil Chemoattractant Cytokine Gene Expression (Pathway Figure Optical Character Recognition, ))
CCL21, CCR7, CXCR4, VEGFA, VEGFC (PMC2891887__F2; Lymphangiogenesis and Lymphatic Metastasis in Breast Cancer. (Pathway Figure Optical Character Recognition, ))
ACSL1, FADS2, PC, PEMT, TG (PMC11215075__F5; Ezetimibe, Niemann-Pick C1 like 1 inhibitor, modulates hepatic phospholipid metabolism to alleviate fat accumulation (Pathway Figure Optical Character Recognition, ))
EXT1, EXT2, IHH (PMC2665757__F6; EXT/HSPG pathway involved in both peripheral and central chondrosarcomas (Pathway Figure Optical Character Recognition, ))
IL12RB1, IL12RB2, JAK2, TYK2 (PMC1905729__F1; Binding of IL-12 to the IL-12RB1 and B2 chains induces phosphorylation of the kinases Tyk2 and Jak2, which associate with the cytoplasmic tails of the B1 and B2 chains, respectively (Pathway Figure Optical Character Recognition, ))
ATM, ATR, CDK1, CDK2, SSB, WEE1 (PMC10610204__F5; WEE1 and TP53 synthetic lethal interaction mechanism (by Figdraw) (Pathway Figure Optical Character Recognition, ))
AREG, EGF, EGFR, STAT1, STAT3 (PMC10532491__F3; Targeted EGFR Nanotherapy in Non-Small Cell Lung Cancer (Pathway Figure Optical Character Recognition, ))
PLCB1, PPP2R2B, PTPRD, PTPRG, RDH16 (PMC2999349__F3; Location of 2,4DNT impacted genes in the pathway association network (Pathway Figure Optical Character Recognition, ))
FAS, GLS, LDHA (PMC2476215__F3; Brick by brick: metabolism and tumor cell growth (Pathway Figure Optical Character Recognition, ))
PCNA, RAD18 (PMC1449579__F1; F igure 1.— (Pathway Figure Optical Character Recognition, ))
ADIPOR1, ADIPOR2, APPL1, PTEN (PMC11276987__F7; Adiponectin signal transduction [118] (Pathway Figure Optical Character Recognition, ))
OGT, SRF, TFF2 (PMC11119800__F4; OGT has dual effects on liver fibrosis (Pathway Figure Optical Character Recognition, ))
CGAS, IRF3, MLKL, TBK1 (PMC10487967__F2; CGAS–STING pathway in cell death, autophagy, and senescence (Pathway Figure Optical Character Recognition, ))

Collection: PFOCR Pathway Figure Associations 2024
